regulation of postsynapse to nucleus signaling pathway
Homo sapiens, Gene Ontology annotations

Any process that modulates the frequency, rate or extent of postsynapse to nucleus signaling pathway.

Identifier: GO:1905539
Synonyms: regulation of postsynaptic signaling to nucleus
Parent terms: is a regulation of signal transduction
Regulates: regulates postsynapse to nucleus signaling pathway
Aspect: biological process
Evidence codes: IEA electronic annotation

Genes annotated directly (2):
- WNT3A (Wnt family member 3A): involved in, IEA
- JAK2 (Janus kinase 2): involved in, IEA
